Organism: Homo sapiens
Source: miEAA, miRBase Pubmed precursor

microRNAs (152):
hsa-mir-132 hsa-mir-23b hsa-mir-152 hsa-mir-93 hsa-mir-29a hsa-mir-99a hsa-mir-423 hsa-mir-7-2 hsa-mir-29b-1 hsa-let-7g hsa-mir-542 hsa-mir-484 hsa-let-7c hsa-mir-338 hsa-mir-331 hsa-mir-17 hsa-mir-26a-2 hsa-let-7a-1 hsa-mir-24-1 hsa-mir-296 hsa-mir-27a hsa-mir-29c hsa-mir-452 hsa-mir-522 hsa-mir-193a
hsa-mir-944 hsa-mir-196b hsa-mir-574 hsa-mir-193b hsa-mir-200a hsa-let-7a-2 hsa-mir-342 hsa-mir-130b hsa-mir-125a hsa-mir-18a hsa-mir-942 hsa-mir-10a hsa-mir-941-5 hsa-mir-92b hsa-mir-330 hsa-mir-938 hsa-mir-103a-2 hsa-mir-455 hsa-mir-148b hsa-mir-16-2 hsa-mir-505 hsa-mir-30d hsa-mir-101-1 hsa-let-7b hsa-mir-23a
hsa-mir-365a hsa-mir-15a hsa-mir-28 hsa-mir-582 hsa-mir-218-1 hsa-mir-26b hsa-mir-221 hsa-mir-940 hsa-mir-16-1 hsa-let-7a-3 hsa-mir-429 hsa-mir-937 hsa-mir-96 hsa-mir-10b hsa-mir-941-1 hsa-mir-491 hsa-mir-24-2 hsa-mir-106b hsa-let-7e hsa-mir-335 hsa-mir-103a-1 hsa-mir-191 hsa-mir-34a hsa-mir-20b hsa-mir-200b
hsa-mir-99b hsa-mir-324 hsa-let-7d hsa-mir-941-2 hsa-mir-196a-1 hsa-mir-320a hsa-mir-935 hsa-mir-374b hsa-mir-135b hsa-mir-218-2 hsa-mir-151a hsa-mir-936 hsa-mir-149 hsa-let-7f-1 hsa-mir-31 hsa-mir-181b-1 hsa-mir-25 hsa-mir-200c hsa-mir-92a-2 hsa-mir-20a hsa-mir-125b-2 hsa-mir-224 hsa-mir-874 hsa-mir-138-2 hsa-mir-30b
hsa-mir-140 hsa-mir-138-1 hsa-mir-205 hsa-mir-182 hsa-mir-708 hsa-mir-934 hsa-mir-196a-2 hsa-mir-125b-1 hsa-mir-92a-1 hsa-mir-181a-1 hsa-mir-941-4 hsa-let-7f-2 hsa-mir-939 hsa-mir-185 hsa-mir-941-3 hsa-mir-19a hsa-mir-101-2 hsa-mir-181b-2 hsa-mir-186 hsa-mir-943 hsa-mir-584 hsa-mir-7-3 hsa-mir-22 hsa-mir-29b-2 hsa-mir-155
hsa-mir-19b-1 hsa-mir-374a hsa-mir-933 hsa-mir-7-1 hsa-let-7i hsa-mir-181a-2 hsa-mir-27b hsa-mir-425 hsa-mir-30c-1 hsa-mir-365b hsa-mir-210 hsa-mir-197 hsa-mir-98 hsa-mir-30e hsa-mir-15b hsa-mir-19b-2 hsa-mir-30a hsa-mir-130a hsa-mir-30c-2 hsa-mir-21 hsa-mir-26a-1 hsa-mir-424 hsa-mir-141 hsa-mir-222 hsa-mir-100
hsa-mir-532 hsa-mir-183

microRNA set: 17616659
